# ESCRT I complex

Organism: Xenopus laevis
Source: Gene Ontology annotations
Aspect: cellular component
Evidence codes: IEA electronic annotation

An endosomal sorting complex required for transport. It consists of the class E vacuolar protein sorting (Vps) proteins and interacts with ubiquitinated cargoes.

Genes annotated directly: part of, IEA (8):
- vps37b.S (VPS37B, ESCRT-I subunit S homeolog)
- ubap1.L (ubiquitin associated protein 1 L homeolog)
- ubap1.S (ubiquitin associated protein 1 S homeolog)
- vps37a.S (vacuolar protein sorting 37 homolog A S homeolog)
- vps37b.L (VPS37B, ESCRT-I subunit L homeolog)
- vps28.S (vacuolar protein sorting 28 homolog S homeolog)
- mvb12a.L (multivesicular body subunit 12A L homeolog)
- vps37a.L (vacuolar protein sorting 37 homolog A L homeolog)

Identifier: GO:0000813
Parent terms: is a ESCRT complex; is a membrane protein complex; part of endosome membrane
